# positive regulation of isotype switching to IgG isotypes

Organism: Homo sapiens
Source: Gene Ontology annotations
Aspect: biological process
Evidence codes: IEA electronic annotation; ISS sequence or structural similarity

Any process that activates or increases the frequency, rate or extent of isotype switching to IgG isotypes.

Genes annotated directly (1):
- IL4 (interleukin 4): involved in, ISS

Genes annotated directly: involved in, IEA (4):
- MLH1 (mutL homolog 1)
- MSH2 (mutS homolog 2)
- PAXIP1 (PAX interacting protein 1)
- PMS2 (PMS1 homolog 2, mismatch repair system component)

Identifier: GO:0048304
Synonyms: positive regulation of class switch recombination to IgG isotypes; positive regulation of class switching to IgG isotypes; positive regulation of isotype switch recombination to IgG isotypes; up regulation of isotype switching to IgG isotypes; up-regulation of isotype switching to IgG isotypes; upregulation of isotype switching to IgG isotypes
Parent terms: is a positive regulation of isotype switching; is a regulation of isotype switching to IgG isotypes
Regulates: positively regulates isotype switching to IgG isotypes
